# Calcium-activated ion channels (CAACT)

Organism: Drosophila melanogaster
Source: FlyBase gene groups

Calcium release-activated calcium channel (CRAC) (2):
Orai Stim

Intracellular calcium-release channel subunits (ICCRC) (2):
RyR, Itpr

Calcium load-activated calcium channel subunits (CLAC) (1):
CG10470

Calcium-activated chloride channel subunits (CACC) (11):
wwk, subdued, Best3, CG6938, CG3638, CG10353, Axs, Best4, tty, Best1, Best2

Calcium-activated potassium channels (CAKC) (2):
slo, SK

Mitochondrial calcium uniporter complexes (MCU-CPXS) (5):
CG4704, EMRE, MCU, MICU1, MICU3

Identifier: FBgg0001958
Parent terms: subgroup of Inorganic ion-gated ion channels (IGIC)
Child terms with annotated genes: Calcium release-activated calcium channel (CRAC) (2); Intracellular calcium-release channel subunits (ICCRC) (2); Calcium load-activated calcium channel subunits (CLAC) (1); Calcium-activated chloride channel subunits (CACC) (11); Calcium-activated potassium channels (CAKC) (2); Mitochondrial calcium uniporter complexes (MCU-CPXS) (5)
